Disease: Familial scaphocephaly syndrome, McGillivray type
Species: Homo sapiens
Database: Orphanet rare diseases and associated genes
Description: Familial scaphocephaly syndrome, McGillivray type is a rare newly described craniosynostosis syndrome characterized by scaphocephaly, macrocephaly, severe maxillary retrusion, and mild intellectual disability.
Identifier: ORPHA:168624
Parent terms: is a Familial scaphocephaly syndrome; is a Multiple congenital anomalies/dysmorphic syndrome-intellectual disability; is a Genetic multiple congenital anomalies/dysmorphic syndrome-intellectual disability

Associated genes (1):
- FGFR2 (fibroblast growth factor receptor 2): disease-causing germline mutation(s), PMID:16061565
